# L-tryptophan biosynthetic process

Organism: Saccharomyces cerevisiae S288C
Source: Gene Ontology annotations
Aspect: biological process
Evidence codes: IBA biological aspect of ancestor; IDA direct assay; IEA electronic annotation; IMP mutant phenotype; RCA reviewed computational analysis

The chemical reactions and pathways resulting in the formation of L-tryptophan, the chiral amino acid 2-amino-3-(1H-indol-3-yl)propanoic acid; L-tryptophan is synthesized from chorismate via anthranilate.

Genes annotated directly (5):
- TRP2 (anthranilate synthase TRP2): involved in, IDA PMID:3881257; IMP PMID:8432699; IEA; IBA
- TRP4 (anthranilate phosphoribosyltransferase): involved in, IMP PMID:10790693; IEA; IBA; RCA
- TRP5 (tryptophan synthase TRP5): involved in, IMP PMID:10790693; IEA; IBA; RCA
- TRP3 (bifunctional anthranilate synthase/indole-3-glycerol-phosphate synthase): involved in, IMP PMID:10790693; IDA PMID:3881257; IBA; IEA; 1 more
- TRP1 (phosphoribosylanthranilate isomerase TRP1): involved in, IMP PMID:10790693; IDA PMID:3286643; IMP PMID:348687; IEA; 2 more

Complexes and other annotated entities (1):
- Anthranilate synthase complex: involved in, IDA PMID:3881257; RCA

Identifier: GO:0000162
Synonyms: aromatic amino acid family biosynthetic process, anthranilate pathway; L-tryptophan anabolism; L-tryptophan biosynthesis; tryptophan formation
Parent terms: is a aromatic amino acid biosynthetic process; is a indolalkylamine biosynthetic process; is a erythrose 4-phosphate/phosphoenolpyruvate family amino acid biosynthetic process
